# GTPase activity (GO:0003924) (part 2 of 2)

Organism: Homo sapiens
Source: miEAA, GO Annotations indirect mature

microRNAs, continued:
hsa-miR-219b-5p, hsa-miR-7153-5p, hsa-miR-1914-3p, hsa-miR-4738-3p, hsa-miR-6821-5p, hsa-miR-518d-5p, hsa-miR-7848-3p, hsa-miR-1206, hsa-miR-3689e, hsa-miR-5090, hsa-let-7f-2-3p, hsa-miR-548e-3p, hsa-miR-6811-3p, hsa-miR-494-5p, hsa-miR-3197, hsa-miR-100-3p, hsa-miR-7152-3p, hsa-miR-6853-3p, hsa-miR-659-3p, hsa-miR-3150a-5p, hsa-miR-1208, hsa-miR-7150, hsa-miR-4698, hsa-miR-518b, hsa-miR-483-5p,
hsa-miR-652-3p, hsa-miR-4682, hsa-miR-100-5p, hsa-miR-514a-5p, hsa-miR-520d-5p, hsa-miR-8065, hsa-miR-1224-5p, hsa-miR-564, hsa-miR-4685-5p, hsa-miR-7151-3p, hsa-miR-4271, hsa-miR-101-5p, hsa-miR-6795-5p, hsa-miR-1279, hsa-miR-1271-3p, hsa-miR-340-5p, hsa-miR-875-3p, hsa-miR-6507-3p, hsa-miR-146a-5p, hsa-miR-374c-5p, hsa-miR-98-5p, hsa-miR-183-5p, hsa-miR-2278, hsa-miR-197-5p, hsa-miR-374c-3p,
hsa-miR-6784-3p, hsa-miR-873-5p, hsa-miR-4255, hsa-miR-93-3p, hsa-miR-887-5p, hsa-miR-5572, hsa-miR-6511b-3p, hsa-miR-495-3p, hsa-miR-574-3p, hsa-miR-6760-3p, hsa-miR-1304-3p, hsa-miR-3182, hsa-miR-4518, hsa-miR-488-3p, hsa-miR-376a-3p, hsa-miR-4278, hsa-miR-6737-5p, hsa-miR-151a-5p, hsa-miR-6516-5p, hsa-miR-4270, hsa-miR-452-5p, hsa-miR-6833-5p, hsa-miR-6879-3p, hsa-miR-3977, hsa-miR-4275,
hsa-miR-3925-5p, hsa-miR-501-5p, hsa-miR-6836-3p, hsa-miR-548an, hsa-miR-4770, hsa-miR-4727-3p, hsa-miR-1193, hsa-miR-4432, hsa-miR-330-5p, hsa-miR-6832-3p, hsa-miR-3121-5p, hsa-miR-519c-3p, hsa-miR-5087, hsa-miR-4433b-5p, hsa-miR-2110, hsa-miR-320b, hsa-miR-1286, hsa-miR-4703-5p, hsa-miR-411-5p, hsa-miR-3622b-5p, hsa-miR-664a-3p, hsa-miR-6780b-3p, hsa-miR-5701, hsa-miR-3614-3p, hsa-miR-3173-3p,
hsa-miR-5007-5p, hsa-miR-3124-3p, hsa-miR-6086, hsa-miR-8080, hsa-miR-6514-3p, hsa-miR-3688-3p, hsa-miR-4421, hsa-miR-4536-5p, hsa-miR-4753-3p, hsa-miR-1913, hsa-miR-6729-3p, hsa-miR-6076, hsa-miR-4512, hsa-miR-3194-5p, hsa-miR-199a-3p, hsa-miR-1538, hsa-miR-3663-5p, hsa-miR-506-5p, hsa-miR-582-5p, hsa-miR-148a-5p, hsa-miR-3123, hsa-miR-328-3p, hsa-miR-1180-5p, hsa-miR-6855-5p, hsa-miR-4422,
hsa-miR-541-5p, hsa-miR-4308, hsa-miR-6856-5p, hsa-miR-660-3p, hsa-miR-5690, hsa-miR-3158-5p, hsa-miR-6862-5p, hsa-miR-3921, hsa-miR-6847-5p, hsa-miR-761, hsa-miR-18b-3p, hsa-miR-1207-3p, hsa-miR-6787-5p, hsa-miR-383-5p, hsa-miR-5093, hsa-miR-381-3p, hsa-miR-3692-3p, hsa-miR-193a-3p, hsa-miR-3159, hsa-miR-671-5p, hsa-miR-4671-3p, hsa-miR-4786-5p, hsa-miR-3194-3p, hsa-miR-5583-3p, hsa-miR-548f-5p,
hsa-miR-6129, hsa-miR-4802-5p, hsa-miR-4637, hsa-miR-4480, hsa-miR-378a-5p, hsa-miR-548h-3p, hsa-miR-3189-3p, hsa-let-7a-5p, hsa-miR-4423-5p, hsa-miR-6748-5p, hsa-miR-455-5p, hsa-miR-218-5p, hsa-miR-448, hsa-miR-4766-5p, hsa-miR-30e-5p, hsa-miR-3934-3p, hsa-miR-6794-5p, hsa-miR-624-5p, hsa-miR-3926, hsa-miR-548j-5p, hsa-miR-3174, hsa-miR-6824-5p, hsa-miR-6799-3p, hsa-miR-1237-5p, hsa-miR-509-5p,
hsa-miR-4524a-5p, hsa-miR-3184-5p, hsa-miR-6807-5p, hsa-miR-6839-3p, hsa-miR-5689, hsa-miR-140-5p, hsa-miR-18a-5p, hsa-miR-5003-3p, hsa-miR-520a-3p, hsa-miR-526b-3p, hsa-miR-511-3p, hsa-miR-548aq-3p, hsa-miR-487b-3p, hsa-miR-4677-3p, hsa-miR-4793-3p, hsa-miR-130a-5p, hsa-miR-4251, hsa-miR-211-3p, hsa-miR-6826-5p, hsa-miR-1273h-3p, hsa-miR-4713-5p, hsa-miR-891b, hsa-miR-186-3p, hsa-miR-142-5p, hsa-miR-3666,
hsa-miR-4642, hsa-miR-500a-3p, hsa-miR-6768-3p, hsa-miR-1253, hsa-miR-4467, hsa-miR-4448, hsa-miR-6849-3p, hsa-miR-7703, hsa-miR-1227-5p, hsa-miR-6733-3p, hsa-miR-4676-5p, hsa-miR-6822-5p, hsa-miR-8088, hsa-miR-548x-5p, hsa-miR-143-3p, hsa-let-7f-5p, hsa-miR-7111-5p, hsa-miR-6758-5p, hsa-miR-6871-5p, hsa-miR-7-1-3p, hsa-miR-935, hsa-miR-6500-5p, hsa-miR-6512-5p, hsa-miR-2392, hsa-miR-3686,
hsa-miR-548az-3p, hsa-miR-552-3p, hsa-miR-155-3p, hsa-miR-4297, hsa-miR-3161, hsa-miR-122b-5p, hsa-miR-4694-3p, hsa-miR-4430, hsa-miR-1234-3p, hsa-miR-1185-1-3p, hsa-miR-3928-5p, hsa-miR-5703, hsa-miR-6516-3p, hsa-miR-6878-5p, hsa-miR-6880-5p, hsa-miR-6870-5p, hsa-miR-4760-3p, hsa-miR-6802-3p, hsa-miR-4699-5p, hsa-miR-4767, hsa-miR-4304, hsa-miR-744-5p, hsa-miR-548ap-3p, hsa-miR-323a-5p, hsa-miR-922,
hsa-miR-4704-5p, hsa-miR-1322, hsa-miR-1306-3p, hsa-miR-223-3p, hsa-miR-3186-5p, hsa-miR-486-5p, hsa-miR-128-2-5p, hsa-miR-2277-5p, hsa-miR-6894-3p, hsa-miR-520a-5p, hsa-miR-371a-3p, hsa-miR-6865-3p, hsa-miR-4492, hsa-miR-6895-3p, hsa-miR-524-5p, hsa-miR-548au-3p, hsa-miR-7158-3p, hsa-miR-7978, hsa-miR-10a-3p, hsa-miR-573, hsa-miR-409-3p, hsa-let-7g-5p, hsa-miR-6073, hsa-miR-6779-3p, hsa-miR-520f-3p,
hsa-miR-2682-5p, hsa-miR-5196-5p, hsa-miR-8062, hsa-miR-3183, hsa-miR-891a-5p, hsa-miR-6825-5p, hsa-miR-497-5p, hsa-miR-6867-3p, hsa-miR-5193, hsa-miR-591, hsa-miR-6893-3p, hsa-miR-4782-5p, hsa-miR-3654, hsa-miR-6510-5p, hsa-miR-124-3p, hsa-miR-4277, hsa-miR-2467-5p, hsa-miR-562, hsa-miR-6766-3p, hsa-miR-4433a-5p, hsa-miR-520g-3p, hsa-miR-2681-5p, hsa-miR-620, hsa-miR-6762-5p, hsa-miR-4741,
hsa-miR-4525, hsa-miR-298, hsa-miR-519d-5p, hsa-miR-6874-5p, hsa-miR-99b-3p, hsa-miR-4654, hsa-miR-3156-3p, hsa-miR-629-3p, hsa-miR-6842-5p, hsa-miR-135a-5p, hsa-miR-4723-5p, hsa-miR-8053, hsa-miR-4447, hsa-miR-6851-5p, hsa-miR-6838-3p, hsa-miR-93-5p, hsa-miR-6876-5p, hsa-miR-6873-5p, hsa-miR-4509, hsa-miR-6862-3p, hsa-miR-3928-3p, hsa-miR-302c-5p, hsa-miR-4489, hsa-miR-6813-5p, hsa-miR-484,
hsa-miR-615-3p, hsa-miR-431-5p, hsa-miR-7844-5p, hsa-miR-4708-3p, hsa-miR-4632-3p, hsa-miR-27b-3p, hsa-miR-5194, hsa-miR-4689, hsa-miR-4653-3p, hsa-miR-6852-5p, hsa-miR-663a, hsa-miR-6760-5p, hsa-miR-3185, hsa-miR-6764-5p, hsa-miR-4672, hsa-miR-3920, hsa-miR-3150a-3p, hsa-miR-6823-5p, hsa-miR-25-5p, hsa-miR-21-3p, hsa-miR-196b-5p, hsa-miR-129-2-3p, hsa-miR-569, hsa-miR-454-5p, hsa-miR-6766-5p,
hsa-miR-4735-3p, hsa-miR-4298, hsa-miR-6809-3p, hsa-miR-3529-3p, hsa-miR-3169, hsa-miR-4649-3p, hsa-miR-3143, hsa-miR-1294, hsa-miR-30d-3p, hsa-miR-6828-3p, hsa-miR-5591-5p, hsa-miR-6808-5p, hsa-miR-6873-3p, hsa-miR-1298-3p, hsa-miR-6746-5p, hsa-miR-6885-3p, hsa-miR-519e-5p, hsa-miR-6879-5p, hsa-miR-548av-5p, hsa-miR-885-5p, hsa-miR-20a-5p, hsa-miR-190b-5p, hsa-miR-6515-3p, hsa-miR-4667-5p, hsa-miR-452-3p,
hsa-miR-6865-5p, hsa-miR-7158-5p, hsa-miR-34b-3p, hsa-miR-6842-3p, hsa-miR-603, hsa-miR-449b-5p, hsa-miR-6739-5p, hsa-miR-4465, hsa-miR-4287, hsa-miR-342-3p, hsa-miR-6728-3p, hsa-miR-5579-3p, hsa-miR-3929, hsa-miR-3914, hsa-miR-548aq-5p, hsa-miR-4786-3p, hsa-miR-1257, hsa-miR-6742-5p, hsa-miR-8067, hsa-miR-191-5p, hsa-miR-4686, hsa-miR-365a-3p, hsa-miR-4441, hsa-miR-4745-3p, hsa-miR-5681b,
hsa-miR-3622a-5p, hsa-miR-3611, hsa-miR-6789-5p, hsa-miR-3689a-3p, hsa-miR-939-3p, hsa-miR-4296, hsa-miR-6787-3p, hsa-miR-1909-3p, hsa-miR-4303, hsa-miR-514b-5p, hsa-miR-548as-3p, hsa-miR-6833-3p, hsa-miR-4648, hsa-miR-1-3p, hsa-miR-1297, hsa-miR-3129-5p, hsa-miR-6815-3p, hsa-miR-616-5p, hsa-miR-769-3p, hsa-miR-3140-5p, hsa-miR-30d-5p, hsa-miR-548ak, hsa-miR-3685, hsa-miR-372-5p, hsa-miR-8060,
hsa-miR-19a-5p, hsa-miR-3646, hsa-miR-4747-3p, hsa-miR-202-3p, hsa-miR-378b, hsa-miR-383-3p, hsa-miR-320a-3p, hsa-miR-4633-5p, hsa-miR-17-3p, hsa-miR-548ae-5p, hsa-miR-6883-3p, hsa-miR-543, hsa-miR-6792-3p, hsa-miR-549a-3p, hsa-miR-4272, hsa-miR-6776-3p, hsa-miR-185-5p, hsa-miR-4663, hsa-miR-6747-3p, hsa-miR-6125, hsa-miR-6721-5p, hsa-miR-4793-5p, hsa-miR-491-3p, hsa-miR-3913-5p, hsa-miR-6821-3p,
hsa-miR-4773, hsa-miR-6736-3p, hsa-miR-889-5p, hsa-miR-3911, hsa-miR-7152-5p, hsa-miR-451a, hsa-miR-19b-1-5p, hsa-miR-6751-3p, hsa-miR-595, hsa-miR-6812-5p, hsa-miR-589-3p, hsa-miR-3199, hsa-miR-548s, hsa-miR-3924, hsa-miR-1237-3p, hsa-miR-548ab, hsa-miR-211-5p, hsa-miR-548d-5p, hsa-miR-181c-3p, hsa-miR-1249-3p, hsa-miR-6722-5p, hsa-miR-575, hsa-miR-4728-5p, hsa-miR-92a-3p, hsa-miR-7113-5p,
hsa-miR-3927-5p, hsa-miR-3909, hsa-miR-6783-5p, hsa-miR-4302, hsa-miR-6806-5p, hsa-miR-6130, hsa-miR-6090, hsa-miR-6834-5p, hsa-miR-6843-3p, hsa-miR-519e-3p, hsa-miR-4775, hsa-miR-1255b-2-3p, hsa-miR-508-5p, hsa-miR-1243, hsa-miR-143-5p, hsa-miR-4721, hsa-miR-556-5p, hsa-miR-1251-3p, hsa-miR-5681a, hsa-miR-1248, hsa-miR-19a-3p, hsa-miR-5002-5p, hsa-miR-3170, hsa-miR-5693, hsa-miR-4647,
hsa-miR-5197-3p, hsa-miR-4732-3p, hsa-miR-4717-5p, hsa-miR-571, hsa-miR-518c-5p, hsa-miR-6783-3p, hsa-miR-4488, hsa-miR-6778-3p, hsa-miR-302c-3p, hsa-miR-6773-3p, hsa-miR-561-5p, hsa-miR-6835-5p, hsa-miR-577, hsa-miR-504-3p, hsa-miR-636, hsa-miR-4768-5p, hsa-miR-337-5p, hsa-miR-103a-3p, hsa-miR-5683, hsa-miR-323b-5p, hsa-miR-489-5p, hsa-miR-642a-3p, hsa-miR-6805-3p, hsa-miR-3680-5p, hsa-miR-7854-3p,
hsa-miR-3129-3p, hsa-miR-1911-3p, hsa-miR-627-3p, hsa-miR-4692, hsa-miR-27b-5p, hsa-miR-6882-3p, hsa-miR-4744, hsa-miR-1301-3p, hsa-miR-23b-3p, hsa-miR-1976, hsa-miR-331-5p, hsa-miR-6810-5p, hsa-miR-367-5p, hsa-miR-3960, hsa-miR-619-3p, hsa-miR-548g-5p, hsa-miR-7155-3p, hsa-miR-766-5p, hsa-miR-429, hsa-miR-4680-5p, hsa-miR-525-3p, hsa-miR-3165, hsa-miR-676-3p, hsa-miR-4666b, hsa-miR-642a-5p,
hsa-miR-4261, hsa-miR-5680, hsa-miR-493-5p, hsa-miR-625-5p, hsa-miR-2117, hsa-miR-5695, hsa-miR-548l, hsa-miR-4797-3p, hsa-miR-6753-5p, hsa-miR-99b-5p, hsa-miR-4511, hsa-miR-6780a-5p, hsa-miR-6734-5p, hsa-miR-504-5p, hsa-miR-203a-3p, hsa-miR-512-3p, hsa-miR-6756-3p, hsa-miR-583, hsa-miR-4709-3p, hsa-miR-6893-5p, hsa-miR-4425, hsa-miR-339-5p, hsa-miR-4315, hsa-miR-3144-5p, hsa-miR-6884-3p,
hsa-miR-4697-3p, hsa-miR-7114-3p, hsa-miR-6765-5p, hsa-miR-548ah-3p, hsa-miR-518a-5p, hsa-miR-633, hsa-miR-520d-3p, hsa-miR-593-3p, hsa-miR-7156-5p, hsa-miR-519d-3p, hsa-miR-4472, hsa-miR-2909, hsa-miR-510-3p, hsa-miR-4311, hsa-miR-548f-3p, hsa-miR-485-5p, hsa-miR-6888-5p, hsa-miR-4712-3p, hsa-miR-6864-3p, hsa-miR-29c-5p, hsa-miR-650, hsa-miR-568, hsa-miR-1304-5p, hsa-miR-8054, hsa-miR-1343-5p,
hsa-miR-1303, hsa-miR-520b-3p, hsa-miR-3936, hsa-miR-4264, hsa-miR-4761-5p, hsa-miR-7705, hsa-miR-5047, hsa-miR-140-3p, hsa-miR-23a-5p, hsa-miR-4659b-3p, hsa-miR-6878-3p, hsa-miR-4679, hsa-miR-1268b, hsa-miR-19b-2-5p, hsa-miR-5010-3p, hsa-miR-4428, hsa-miR-1226-3p, hsa-miR-6786-5p, hsa-miR-4282, hsa-miR-10a-5p, hsa-miR-6767-3p, hsa-miR-433-3p, hsa-miR-513c-3p, hsa-miR-8077, hsa-miR-597-5p,
hsa-miR-133a-5p, hsa-miR-606, hsa-miR-3190-3p, hsa-miR-6717-5p, hsa-miR-4700-3p, hsa-miR-3153, hsa-miR-4434, hsa-miR-5004-3p, hsa-miR-6877-3p, hsa-miR-21-5p, hsa-miR-4691-5p, hsa-miR-924, hsa-miR-7106-5p, hsa-miR-1288-5p, hsa-miR-548aw, hsa-miR-6795-3p, hsa-miR-4300, hsa-miR-198, hsa-miR-548a-5p, hsa-miR-4468, hsa-miR-4529-5p, hsa-miR-6133, hsa-miR-382-5p, hsa-miR-3147, hsa-miR-6741-5p,
hsa-miR-548d-3p, hsa-miR-320d, hsa-miR-4701-3p, hsa-miR-548p, hsa-miR-6763-5p, hsa-miR-6835-3p, hsa-miR-2116-3p, hsa-miR-4664-5p, hsa-miR-6515-5p, hsa-miR-876-5p, hsa-miR-4323, hsa-let-7b-5p, hsa-miR-147a, hsa-miR-4787-5p, hsa-miR-370-3p, hsa-miR-3915, hsa-miR-6758-3p, hsa-miR-4716-5p, hsa-miR-4693-3p, hsa-miR-767-3p, hsa-miR-153-3p, hsa-miR-8072, hsa-miR-6797-5p, hsa-miR-454-3p, hsa-miR-548bb-5p,
hsa-miR-6755-3p, hsa-miR-6848-3p, hsa-miR-181d-5p, hsa-miR-5692b, hsa-miR-4319, hsa-miR-106b-5p, hsa-miR-1262, hsa-miR-7112-3p, hsa-miR-6817-5p, hsa-miR-5682, hsa-miR-6859-5p, hsa-miR-764, hsa-miR-920, hsa-miR-4733-3p, hsa-miR-302d-3p, hsa-miR-4537, hsa-miR-138-5p, hsa-miR-6732-5p, hsa-miR-3139, hsa-miR-195-3p, hsa-miR-216a-5p, hsa-miR-1233-5p, hsa-miR-559, hsa-miR-5089-3p, hsa-miR-208a-5p,
hsa-miR-6868-3p, hsa-miR-7-2-3p, hsa-miR-122-5p, hsa-miR-1260b, hsa-miR-141-5p, hsa-miR-7112-5p, hsa-miR-1282, hsa-miR-4762-3p, hsa-miR-4524b-5p, hsa-miR-651-5p, hsa-miR-6806-3p, hsa-miR-30c-5p, hsa-miR-574-5p, hsa-miR-3186-3p, hsa-miR-450b-5p, hsa-miR-6769b-3p, hsa-miR-8061, hsa-miR-10b-5p, hsa-miR-122-3p, hsa-miR-369-3p, hsa-miR-340-3p, hsa-miR-34a-3p, hsa-miR-455-3p, hsa-miR-4665-5p, hsa-miR-372-3p,
hsa-miR-548a-3p, hsa-miR-103a-2-5p, hsa-miR-1825, hsa-miR-150-5p, hsa-miR-6782-5p, hsa-miR-664b-3p, hsa-miR-6757-5p, hsa-miR-657, hsa-miR-301b-3p, hsa-miR-613, hsa-miR-151a-3p, hsa-miR-1287-5p, hsa-miR-548aj-5p, hsa-miR-450b-3p, hsa-miR-5091, hsa-miR-3148, hsa-miR-4471, hsa-miR-1249-5p, hsa-miR-8063, hsa-miR-4803, hsa-miR-4418, hsa-miR-3155a, hsa-miR-5787, hsa-miR-7159-3p, hsa-miR-4699-3p,
hsa-miR-6733-5p, hsa-miR-4740-5p, hsa-miR-522-5p, hsa-miR-6887-3p, hsa-miR-376a-5p, hsa-miR-6726-5p, hsa-miR-29a-5p, hsa-miR-494-3p, hsa-miR-4505, hsa-miR-1236-3p, hsa-miR-424-5p, hsa-miR-758-3p, hsa-miR-365a-5p, hsa-miR-199a-5p, hsa-miR-3677-3p, hsa-miR-4524b-3p, hsa-miR-146a-3p, hsa-miR-361-3p, hsa-miR-421, hsa-miR-4758-3p, hsa-miR-3681-3p, hsa-miR-579-3p, hsa-miR-4633-3p, hsa-miR-3200-5p, hsa-miR-5003-5p,
hsa-miR-3940-3p, hsa-miR-4706, hsa-miR-196a-5p, hsa-miR-515-5p, hsa-miR-4726-5p, hsa-miR-8485, hsa-miR-4715-3p, hsa-miR-670-5p, hsa-miR-1265, hsa-miR-146b-5p, hsa-miR-296-3p, hsa-miR-4701-5p, hsa-miR-642b-3p, hsa-miR-181d-3p, hsa-miR-487a-5p, hsa-miR-570-3p, hsa-miR-29b-3p, hsa-miR-938, hsa-miR-4477a, hsa-miR-1296-3p, hsa-miR-4749-5p, hsa-miR-1238-5p, hsa-miR-892c-5p, hsa-miR-335-5p, hsa-miR-4713-3p,
hsa-miR-6740-5p, hsa-miR-215-3p, hsa-miR-509-3-5p, hsa-miR-545-5p, hsa-miR-193b-3p, hsa-miR-6838-5p, hsa-miR-4513, hsa-miR-8078, hsa-miR-450a-2-3p, hsa-miR-4286, hsa-miR-4310, hsa-miR-2276-3p, hsa-miR-552-5p, hsa-miR-378j, hsa-miR-597-3p, hsa-miR-6165, hsa-miR-130b-3p, hsa-miR-4650-3p, hsa-miR-122b-3p, hsa-miR-133b, hsa-miR-4452, hsa-miR-5006-3p, hsa-miR-377-3p, hsa-miR-4714-5p, hsa-miR-2113,
hsa-miR-665, hsa-miR-199b-5p, hsa-miR-6852-3p, hsa-miR-6877-5p, hsa-miR-4655-3p, hsa-miR-4423-3p, hsa-miR-587, hsa-miR-302b-5p, hsa-miR-548b-5p, hsa-miR-6855-3p, hsa-miR-7704, hsa-miR-4482-3p, hsa-miR-3925-3p, hsa-miR-1278, hsa-miR-769-5p, hsa-miR-4732-5p, hsa-miR-548aj-3p, hsa-miR-28-5p, hsa-miR-4719, hsa-miR-6837-3p, hsa-miR-5696, hsa-miR-6803-5p, hsa-miR-6819-5p, hsa-miR-6891-5p, hsa-miR-5584-5p,
hsa-miR-6755-5p, hsa-miR-4254, hsa-miR-3907, hsa-miR-6715a-3p, hsa-miR-370-5p, hsa-miR-766-3p, hsa-miR-8070, hsa-miR-6809-5p, hsa-miR-367-3p, hsa-miR-4530, hsa-miR-18b-5p, hsa-miR-33a-3p, hsa-miR-676-5p, hsa-miR-4751, hsa-miR-4736, hsa-miR-1276, hsa-miR-6800-3p, hsa-miR-139-3p, hsa-miR-5697, hsa-miR-6836-5p, hsa-miR-3132, hsa-miR-550a-5p, hsa-miR-200c-3p, hsa-miR-644a, hsa-miR-181b-2-3p,
hsa-miR-619-5p, hsa-miR-6854-5p, hsa-miR-7156-3p, hsa-miR-605-3p, hsa-miR-4529-3p, hsa-miR-1200, hsa-miR-4436a, hsa-miR-6858-3p, hsa-miR-4761-3p, hsa-miR-326, hsa-miR-5195-3p, hsa-miR-4645-5p, hsa-miR-5571-3p, hsa-miR-3657, hsa-miR-194-5p, hsa-miR-548ac, hsa-miR-195-5p, hsa-miR-4764-5p, hsa-miR-6124, hsa-miR-3163, hsa-miR-7106-3p, hsa-miR-34b-5p, hsa-miR-1295b-3p, hsa-miR-548bb-3p, hsa-miR-548k,
hsa-miR-3976, hsa-miR-505-3p, hsa-miR-4477b, hsa-miR-1245b-3p, hsa-miR-3180-3p, hsa-miR-335-3p, hsa-miR-3680-3p, hsa-miR-939-5p, hsa-miR-4522, hsa-miR-4639-3p, hsa-miR-6770-5p, hsa-miR-106a-3p, hsa-miR-6747-5p, hsa-miR-4538, hsa-miR-338-5p, hsa-miR-7157-5p, hsa-miR-519a-3p, hsa-miR-188-3p, hsa-miR-4634, hsa-miR-4675, hsa-miR-2276-5p, hsa-miR-4443, hsa-miR-2054, hsa-miR-1291, hsa-miR-3616-3p,
hsa-miR-1293, hsa-miR-6499-3p, hsa-miR-6771-5p, hsa-miR-371b-3p, hsa-miR-4429, hsa-miR-4752, hsa-miR-302d-5p, hsa-miR-7977, hsa-miR-8082, hsa-miR-548c-3p, hsa-miR-4325, hsa-miR-4697-5p, hsa-miR-5581-5p, hsa-miR-215-5p, hsa-miR-548c-5p, hsa-miR-8064, hsa-let-7i-5p, hsa-miR-6792-5p, hsa-miR-548aa, hsa-miR-106a-5p, hsa-miR-551b-5p, hsa-miR-3688-5p, hsa-miR-5004-5p, hsa-miR-4253, hsa-miR-3612,
hsa-miR-4778-5p, hsa-miR-500b-3p, hsa-miR-6789-3p, hsa-miR-451b, hsa-miR-3621, hsa-miR-3606-3p, hsa-miR-4658, hsa-miR-6888-3p, hsa-miR-30a-3p, hsa-miR-3675-5p, hsa-miR-548o-5p, hsa-miR-124-5p, hsa-miR-586, hsa-miR-654-5p, hsa-miR-605-5p, hsa-miR-125a-5p, hsa-miR-377-5p, hsa-miR-1185-2-3p, hsa-miR-1229-3p, hsa-miR-767-5p, hsa-miR-8055, hsa-miR-6871-3p, hsa-miR-503-5p, hsa-miR-513a-3p, hsa-miR-3689d,
hsa-miR-101-3p, hsa-miR-105-5p, hsa-miR-4649-5p, hsa-miR-8059, hsa-miR-7107-5p, hsa-miR-548y, hsa-miR-5581-3p, hsa-miR-4784, hsa-miR-8079, hsa-miR-16-1-3p, hsa-miR-520c-5p, hsa-miR-6894-5p, hsa-miR-30b-3p, hsa-miR-1264, hsa-miR-3975, hsa-miR-126-3p, hsa-miR-450a-1-3p, hsa-miR-203b-3p, hsa-miR-6718-5p
